PGM1 (Homo sapiens): relations recorded in MSigDB transcription factor motif sets

PGM1 has its expression controlled by ETS2; MYB; PBX1; PDX1.